# SAFB (scaffold attachment factor B)

Organism: Homo sapiens
Source: TFLink, small- and large-scale evidence

Targets (2732):
SLC38A2 PHKA2 ZGPAT WNK4 SNX17 MICAL3 ARHGEF19 ZBTB44 PARS2 C5orf24 INPPL1 SFI1 CARD10 MGRN1 RNF146 CCT4 TIGD7 ESPN PER1 RPL39L ADAM17 CCDC183 PARL COMMD1 NUS1
DDX41 PARVB RNF38 KCNIP3 TESMIN ZNF570 RTN4 PABPC1L BLVRB SNX18 RREB1 VCPKMT WWC2 RNF168 GPR153 PHIP OCEL1 PEAK1 CARMIL3 SKA3 STAT1 FOXP1 ARHGEF3 TMEM64 DNAAF6
RAB14 REPIN1 SLC46A1 TRIM16 SPG21 SRXN1 FBRSL1 HSPG2 KCNH4 NRARP BRD2 CORO1C WDHD1 ZFP1 RBM4B TIPIN PARP1 VHL HINT2 KRAS FSCN1 GFER PRSS27 TAF1C ZNF33A
TRIB2 PRKCQ NDUFAF7 RAVER2 PSMD9 BTG3 HMG20B PSPH ANO7 SRSF11 PPM1B PSMC4 ZNF580 SMARCE1 SIX5 KCTD15 SAMD14 NDFIP2 COA6 LBH CISD3 DUSP9 DZIP1L SLC25A6 MAP4K3
HLX RAB11FIP3 CRIPAK TBL1X FAM133B EXOC2 STRBP ARHGAP22 NUDT19 ATP2C1 MARCHF4 PPAN STXBP3 SAPCD2 CYBC1 IREB2 ABCG2 KLK13 PKDCC SLK RERE AGRN RBM15B DAZAP1 ZNF384
PLCD1 ST3GAL3 TRIP13 BORCS5 ADORA2B OTOP1 COMT SEC31A PITPNA ETS2 DEK MFF DECR2 MELTF CREBBP ANP32E RGS19 ZNF77 TMEM35B ZNF746 CLCN3 TMEM86A DYRK1A POLR2F TNIK
PIGW MSI2 MAML3 SNAI3 GNB2 PI4K2A CTCF DAGLA SRSF4 SLC35F2 OSR2 TMEM38A RTP5 BCL9 SLC25A45 DHRS13 STK25 AIG1 NEK8 EI24 COQ2 HACD1 POLA2 ARHGEF16 CRIP2
RBPMS PRDX5 PDGFA PHOSPHO2 RAPGEFL1 COX20 HAX1 ACY3 ENTPD5 CLDND2 PUSL1 ACTG1 ZNF513 NLE1 KLHDC1 RBBP6 OAS3 PRICKLE1 TESC ZBED4 SMYD5 PRAME WNT9B VCL ELP6
ARRB2 YIF1A FBXW8 DIAPH1 RAX2 TRAPPC2 CDPF1 ARFRP1 ITLN1 GEMIN8 PRR5 AHSA2P OFD1 ALKBH5 DNAJC21 KRT8 RUFY1 PANX1 SRSF2 PGAP2 SEH1L GRIN1 TXNDC9 CASKIN2 GRHPR
EOLA1 C6orf62 WDR38 P4HB CDCA4 ICE2 KDM6B CBX8 MID1IP1 TSPAN7 NAA38 YAE1 CABP1 APLF HCN2 GALE AK4 ACADM RFNG ATP4A JUN C17orf67 LRRC56 PPP1R3E TM2D3
UBC ZNF224 PCBD2 CCDC61 DCXR PRR5-ARHGAP8 PRRT2 ACTR2 DDR1 ARF6 DUSP5 PLEC GTF2H5 CPTP TIMM17A GABBR1 CERS5 ZNF512 ZNF594 ZNF770 IDUA LRRC75B CCDC12 RFESD ZNF280D
DHDDS TSSC4 NOSIP DCAF4 CDC42BPG SLCO4A1 NMU TMEM263 CHMP3 ZMYM4 MROH1 NSUN4 ALDH5A1 DCAF11 ERMARD YTHDF2 PRELID2 NEMP1 PDCD2 KCTD18 MIX23 MRPL40 SLC39A3 GPI RTL10
DDX59 GTPBP4 C14orf93 PYURF EP400 GSDME NTNG2 TGM2 VGF ICAM3 NUDT2 PPFIA3 TCF3 KHK SKIL APPL2 PTCH2 NEK6 TMEM219 IDI1 CIPC IGF2BP3 ZNF283 RND2 SLC25A30
KIF26B SMAD6 DDX21 ZSWIM5 DDX19B GNAQ TMEM70 YTHDF1 RLIG1 PLIN2 SYT5 TMEM161B A1BG ACAT1 RASGEF1A ITGAV FXYD5 ZFTRAF1 TNFRSF10A GFPT1 PTPRB CCDC6 CGB7 MEPCE CDC40
TCEA1 TAF1B NF2 ELOVL1 SNX25 MRPL18 PHF8 INO80B PLCB4 PDLIM1 FAAP20 CTPS2 DNPEP RCC2 RYBP MOB3C GUF1 PRPF19 FAN1 C1orf53 L3MBTL1 LSM14B SMURF1 MADD TBKBP1
DTX1 WDR6 QDPR HDLBP TRAF3 RPN1 NCOR2 BBOF1 TMEM170B SYP MTRR HNRNPDL CNN2 RAPGEF6 TBC1D4 DDX55 TMEM50B RPA3 PDE4A ARFGAP2 MYO1C CIB1 PTBP3 EDC4 PAPOLA
KIFC3 CDK17 IMP4 CANX EEF1A2 PHF19 TPMT D2HGDH SNX8 PRXL2C DNAJC7 ASPNAT GADD45A CELF4 HDDC3 RWDD3 QSER1 DNAJC5 ANKFY1 RPRD1A STRN SEC61A2 DMXL2 ZNF607 MRPL51
PRDM10 CARHSP1 CTHRC1 EFEMP2 NACA TDP1 PFDN4 KCTD11 SENP3 ZNF692 BTBD10 ANKRD13D HSD11B1L JMJD4 SOD2 ARIH2OS EIF4ENIF1 CAV1 HRAS TPD52L2 SLC25A4 PCM1 PGP MIEN1 RAD51D
TYMS SCLY ZDHHC20 PHPT1 NAPEPLD TP53I13 ATIC ST8SIA6 DAGLB L3MBTL4 GZF1 ULK3 CBFB NOTUM UBE2M TFEB ADARB1 NPPB SESN1 OTOP2 HNRNPA2B1 TICAM2 CRYL1 MCFD2 APH1B
DUSP3 CERCAM LRWD1 NSMCE2 NUSAP1 NPHP3 VCP MARCHF8 BCKDK LBHD1 CEP78 KDM1A CARS2 PFKP ZNF41 PGGHG SCAMP5 ARHGAP25 BTNL9 TJP2 TIRAP BTF3 RSU1 RBPJ AMD1
HMGN3 IGF1R INPP5A POLR1G MRPL52 ANKLE2 FGF22 ZNF697 ST6GALNAC6 SPAG4 IRF1 ZNRF2 XYLT2 DPP7 KCNIP2 ZNF696 POLR2B DLL1 RSBN1L FRMD8 ETV5 INTS11 SLC25A12 IPO11 CTSH
F8 MAP4K4 MRPS5 CNTROB USPL1 TANK GTF2I PDXK SRSF8 SDCCAG8 TSEN15 TAMM41 COMMD7 GNAI2 FGFR4 POLR1B AK7 ZNF236 GLCCI1 CEBPZ FSD1L SYT17 KREMEN2 GNL1 BRF1
EMX1 CTDSP1 SYNC PIGP PTP4A3 ENOPH1 SCP2 LTBP2 ST3GAL2 BAZ2B GPR156 CCDC18 GAD2 PREX1 SCAF1 FBXL13 QTGAL SGTB STUB1 SRD5A1 POLE4 METTL21A SVIP RWDD4 SCD
CA8 CTIF CCDC57 HEMK2 BATF3 CNP FECH CAPN7 CPLX3 P3H4 ZNF621 ARPC2 KPNA3 AP5S1 CCDC91 CHCHD1 SLC7A6 LRRC14 PALS2 NRL ANKRD17 ZNF75A MBNL1 VKORC1L1 ADAM33
TRIM7 NAGLU KANK3 WASF1 NOXA1 CNGA1 ELOVL6 ZNF785 VPS54 CENPX KLF11 PARK7 UBE2D2 SYCE2 ANGPTL6 NFIC ODAD1 ENTPD2 DPH7 RIC8A FZD9 RNF166 PPARGC1B SNAP47 RNPEP
EPB41L1 INSM2 C1orf174 ACAA2 CABIN1 ST3GAL1 TASOR2 KLHL5 ADCK2 SMARCD3 NXT1 VSIG10 GLOD4 MCM4 ABHD6 SLC6A8 TUBB RICTOR BOLA1 COLGALT1 CAMTA1 MLXIP UBL4A CBARP ETFB
ANP32B CDK14 FBXL6 PCSK6 SETD2 COPS7B CDS2 LZTS3 ZNF250 CYP4F22 CCDC107 UNC13B JUND MAP3K5 C18orf32 CIZ1 HNRNPAB SNX12 YIPF3 CCKBR NSUN2 CORO2A PLPBP FANCG MAFK
EFR3A NUBP2 FAM111A CCND1 ASAP2 CYB5A RSAD1 UBAC2 GULP1 UGGT2 LRBA SUV39H1 JAG2 NFRKB FAM120C MLXIPL GRHL1 LRRC58 CEP170 NRF1 SGK3 ADAMTSL5 ZER1 TMEM250 NUP54
KIFC2 LRRC63 CHRNA5 ANAPC5 RIC1 DTWD1 AMZ2 HDIP1 MRPS2 CCNE1 TP53TG5 EXOSC6 ASF1B TMEM243 NUDCD2 FRAT2 HPS1 CPAMD8 PHTF1 GPAT4 UBE2E3 EGR1 TRIM45 PRKD3 MATK
PTGES2 PSMG2 CASP6 BACH1 DCP1B SPPL2B SLC25A10 CAND1 UROD MATR3 CHAMP1 VKORC1 MED16 AGO1 FAM78A DTYMK C8orf82 GPRC5C TTC39C TRDMT1 ZC3H6 SEC22C SH3BGRL3 CRTC3 TAL1
DAPK1 C19orf38 ZNF398 POMP PPP4R3A NPTXR ATP8B3 ATP5MJ CD83 NARS2 WDR86 ZCWPW2 SPTBN5 TM7SF2 PROKR1 SLC71A1 ZNF721 PSMA7 FAM13A FUNDC2 TAX1BP1 TFDP1 CCDC78 NXPH4 POLB
MTRES1 MCL1 BBS9 PAXX SS18L1 FMNL3 PFN1 FA2H TRAF2 PLAGL2 WWC3 ANXA11 SMIM30 TMCO4 PHC2 RAD52 XYLB FAM162A SURF4 BOLA3 RBPJL TMOD1 MISO1 CARNMT1 B3GNT5
HMG20A HPCAL1 NUDT8 MYO19 CGGBP1 OPRL1 VPS37C NMUR1 JAK2 SIPA1L3 BRD9 EPB41L4A TGIF1 AMOTL1 WNK2 CAPNS1 TRIB1 PRDX4 TMEM52 PPM1H ZNF354B TRAPPC1 MCCC1 MAD2L1 PDE6D
LSS CELF6 RHOQ LEPROTL1 C1orf159 ZNF438 CPS1 THOC2 GABRE USP12 GNAZ CZIB TRIM13 TTYH2 NCAPD2 ARID1A IFT46 ITPR3 PTK7 SLC38A6 NABP2 MVD KCNK5 RCOR1 PUF60
MDH1 ATP6V1E2 RAB4A ZNF10 USP53 DEUP1 RSRP1 FDPS TSEN54 MRGBP RIOX2 CAMKK1 H6PD TMUB1 ELF2 BMP2K ZNF395 MTA3 CACNA2D4 STC2 ZFP36L2 SLC25A1 NPDC1 MTERF4 YBEY
RNH1 CBLL1 GRIN2C IFI27L1 DNMT1 RTF2 DYNLL1 POFUT1 NCOA5 CHTF18 HOMEZ ARHGAP4 TAF4B TPI1 SAMD5 SYT7 HACD3 GOLGA7 SLC52A2 GINS2 NEBL APTX POFUT4 PRDX6 GLI4
TUBB4B CFAP68 NRIP1 CYREN MCF2L ZNF275 DEAF1 BARD1 DEGS1 ZFYVE16 C3orf38 CLCN7 FAM227B FNDC10 GNA13 GK SH2B2 GLIPR2 TPGS2 ALAD RTL8A MEX3D WDTC1 ZNF84 HTRA2
APRT CEP19 H2AC20 WIZ GPS1 ZNF234 PUS3 SOCS4 SPART EIF5B TLK2 TCP1 DERL3 MCRIP2 DNAJB6 FAM24B MAD1L1 NFKB1 ZNF496 FYTTD1 RASGRP1 RAB18 CTBP2 KMT2C SRI
HEY2 TBL1XR1 ARHGAP21 ASF1A STAM2 OXSR1 CENPP DDX25 ZNF691 HINFP SLC9A3 SCAMP1 DDHD2 SQLE ZNF341 USP25 SMIM12 ZYG11A SNED1 ADCY7 MEX3B LMTK3 CAMK4 MSTO1 FRMD6
ZNF263 ASL LIPT1 TMEM248 PCGF5 EBAG9 LSM7 STT3A KLK10 MICAL2 SS18 EHD1 CUL5 DNAJB11 PRKRIP1 LMNB1 MRPL14 NEIL3 WRNIP1 EXD3 ZNF420 KLF3 GRAMD4 FHL1 USP54
MRPS25 MICALL1 JMJD8 COL9A3 CCDC171 HDAC2 SLC1A4 MDFI BLCAP HLA-DMA ARL8B PAQR9 RASD2 H2AC25 FAM20B PNCK SEC61A1 OST4 BCCIP CCNT2 SUGP2 SSC4D CCDC159 TLCD1 MUC3A
EIF2B4 RGS20 DUS1L STKLD1 WDR74 CCNY NRIP3 MARCHF6 PISD BRK1 SOS2 NOL8 CS NIPSNAP2 ZNF598 ROR2 B4GALT1 SNX6 MON2 FOXD3 CFAP97 KBTBD8 DNAJC11 C2 VDAC1
PLXNA3 IRAK1 ZNF514 OGDHL ZHX1 STXBP1 IFRD2 TUBGCP3 DAP SPSB3 SEPTIN5 C6orf136 KLHL23 ZNF555 H2BC4 GALNS ARHGEF17 ADAMTS17 TNFRSF19 NDUFC2-KCTD14 PDCD5 PJVK HIBADH SLC44A1 MAN1B1
RABGGTA FHIT ATXN2 TCEA2 RILP FBXO4 TCP11L2 UBE2L3 STT3B TC2N NBPF1 TMEM221 DYRK3 ZBTB7A NAGPA CFAP210 CDC42SE2 CORO7-PAM16 KAZN TLK1 NYAP1 CPSF3 ASMTL TBC1D24 CXorf58
PAXBP1 TMEM205 KMT5B MTERF3 DOCK2 LATS2 ORC5 NAGA RHPN2 CBX6 RGS10 PIDD1 CHGB BMP8A WDR91 VAPA DNAH2 OTUD1 NDUFS7 FBXO25 MALSU1 TBK1 PIAS2 NCOR1 CLTB
MFSD12 WDR18 ACSL3 ZNF410 SAP130 ZNF282 TTLL13 CD55 PLCD3 CCND3 RCSD1 PLK3 TTC28 ZNF148 SAE1 SERHL2 PARD6B TTLL11 MNT VPS8 ZC3H4 CHCHD3 ATP11B MEIS2 RBL1
C4orf36 EDEM1 KCNC3 PRICKLE3 PRR12 BOD1L1 CTU2 KATNAL2 TMEM60 CDT1 ARL16 TBPL1 RUSC1 CYB5D1 SMKR1 SEPTIN1 KDM2A RFC3 ALKBH6 TENT4B UHRF1 RSL1D1 TIPARP PRKAR1B FAR1
ADPGK MTPAP S100PBP RPS27L NOS3 DBNDD2 DICER1 IKBKG CLK1 HADH SATB2 DYNC2I2 PXMP4 FBXL15 RPS17 COXFA4L2 SLC30A4 DELE1 ZBTB21 PTRH1 UGP2 ANKS6 RAB6A FBN3 CLUH
GNB1 ARRB1 TEF ZNF318 MT2A SMARCA2 SYNJ2 WDR81 TIGD2 DPF2 HMGB1 CALU FADS6 BLVRA SHROOM1 TONSL IDH3A SPCS3 PSMD11 BAZ1B APOO RCN1 CES2 KCNK1 DPY19L1
SLC18B1 PXT1 SARAF FBL TNIP2 SFMBT2 PLS1 SLC16A1 ABCB6 TERT SCRN2 C21orf58 STK10 PIP5K1A COMMD5 MRPS24 TNFRSF8 HDAC7 TFG TMEM150A GAA MCM3AP OLFML2A TRMT112 PCF11
CCDC117 RIMKLB ENDOV CACNB3 PBX3 UBE2E2 FH RPS11 EPS8L1 DDX31 ROBO3 STEAP2 PRSS21 ISG15 SDHAF4 SERAC1 ADNP EIF4EBP1 JKAMP PRKAG2 FLNA SPSB2 PTCH1 PHF1 TBC1D14
MANEAL ZNF468 WNT1 PHF3 SAMM50 APC2 EPS8L2 ZNF202 WHR1 SLC40A1 ABCC5 MNX1 LCLAT1 SCN9A QKI SLC22A23 SLAIN2 SOX18 TEDC1 H2BC26 POMT1 CAPN15 KCNAB2 STAC2 FLCN
TCF12 GNE PRR3 LIG1 MYLIP DONSON ANKRD9 MYADM ATRIP ENOSF1 ERBB3 ZNF7 L3MBTL3 BMPR1A CFAP20 RAB11A PLOD1 RNF207 DNAI1 NAP1L4 GPX4 TUBB2A AUNIP RNF187 ELL
NIPSNAP3B SGF29 DENND4A CYBRD1 H2AC7 UGDH NSD3 MED13L RNF44 AHCYL2 CCSAP HK2 FAT1 ZHX3 SYNCRIP LANCL1 ATG5 SUN2 ZNF667 POFUT2 EFNA1 STMN1 MYO1D LBR ZFYVE28
RAB11FIP4 C8orf88 NPW NCOA7 RHCE PTGR2 ANXA2 CUX1 INO80B-WBP1 ZNF326 ZCCHC2 LENG8 DHCR7 NPRL2 GFRA2 ZNF775 NOX5 ZSWIM8 GNAS LZTS2 KLHL36 PATL1 DIP2A HDAC4 DIDO1
PROSER2 ABTB1 CTCFL ZNF540 CAMK2N1 LMNA ZZZ3 MXD1 FAM114A1 TRIM24 CLINT1 FGF5 SOCS7 APOLD1 GLUL MTO1 JAGN1 CPPED1 MDK TSC22D1 PARD6A MAP2 FAM184A ESYT2 PPIL6
CPT1A NCAPG2 NDRG2 RAP2B LUC7L2 GOT2 ICAM5 TTC7A ARID1B WDPCP PPP1CB TSR1 CEP95 CEP192 FASN TRAPPC14 ITM2A CCL17 ADAMTSL4 C1QTNF6 SCRIB MARK4 ATF1 SEMA3F PDE4C
CRTC1 ALG1 PLK5 ARHGEF10 NAA30 CIAO2B ABHD15 TBC1D31 HECTD2 ARMC10 KCNK15 UBE2Q2 ELFN2 COMMD10 CORO7 TP53 LRP2BP SLC10A7 ZBTB12 CSNK1E TXNL4A MRPL57 TRIM41 HIRA ANKRD50
ZSWIM9 C1QTNF8 RHOF PRTG H2AC21 CYC1 CBR1 C6orf120 STOML1 GALK1 SLC12A2 ARHGDIA JAKMIP3 ACD BEND3 ATP7B PDIA6 YPEL2 SLC27A5 BCAR3 WASHC5 CACYBP CORO1A POLR1C EXOSC4
STRN4 AFF1 RCN3 FBXO48 KHDRBS1 SNX9 WDR45 HSP90AA1 ZFP36L1 NTAQ1 SLC30A3 JPT1 TMEM267 RABGAP1L ENTPD6 SRSF5 HAPSTR1 LRP3 ATP7A SP3 KDM7A TPRN DYNC1I1 TRIM65 THEM6
GTF3C4 HNRNPUL1 MIOS OGFOD3 SAMD13 PCNX1 GFPT2 KIAA1586 SHFL TMEM62 DPF1 TRAPPC2B TREX1 ZNF558 KCNK4 CPNE8 KLHL8 CDC73 ADAMTS10 PSME1 KCNMB4 KATNAL1 DOLK ZNF765 ZFPM2
H2AX PRDM15 LTBP4 GAREM2 SEC24B ZNF804A TCF25 TLR5 GAMT TSC22D2 XPO1 CRIPT FAM50A GGH KAT6A SMIM7 MCF2L2 HMGN2 WFIKKN1 CAMTA2 ARPC1B DENND6B SCO2 UBXN4 CALR
MTHFD2L RIPK1 PFAS FASTKD3 ALG5 CCDC127 CDK19 L3HYPDH KDM1B HHEX PDZD4 PLEKHG4 CAPRIN1 GMPR TTC33 ZNF813 TMEM91 NECAB2 UBE2N SETD5 PYCR1 MRM2 B3GAT3 FAM219A SUSD3
CACNA1H GSE1 ACTN2 PRKDC ACHE TRAK2 SCAF8 HAGH MIS18BP1 GPR158 ZNF500 PIGG RHOBTB2 DDX5 HUS1 GADD45B AKAP9 TPPP SMC5 OSBP2 CPEB2 CEP83 CHRNA4 CALM3 PYGO2
CCDC24 GTPBP10 ZNF620 RAD23B JDP2 MCUR1 MPDZ RPN2 RFX2 EHMT2 SNX1 FAM76A IARS1 STRADB DHRS3 COX6B2 RPL10A USP33 PHF2 NDUFAF3 PDPR BAIAP3 TMED5 SEPTIN9 MATN4
POLD3 MAPK8IP2 ACO1 NUP58 DDX39B GPR157 SSBP4 SAMD4B ZNF589 MFN1 REV1 SETD6 USP27X GPR176 P4HA1 ATP5PO SLC9D1 BBX ACSL4 PRRT4 DSCR8 FBXL4 FBRS RAB40C SNX14
LETM1 ADK ZMIZ1 JMJD1C SYNGAP1 PPP1R18 HEY1 SIK3 EXOC6 CUTA ERBIN PPP1R13L HEBP2 PLEKHF1 STARD4 NDUFC1 MBD3L1 REST RXRA PPP5D1P PGAP6 NAB2 ZFP30 AREG NFATC3
PFKFB3 SUV39H2 TMEM120B STK32C BLOC1S3 HNRNPM STAG2 PIP4K2B LRRC71 AGK SDF2L1 CROT ARMC6 NHEJ1 TCFL5 CALM2 RCAN1 ANKRD36 ZNF425 THUMPD2 IL17RD CALM1 ERLIN2 SLC66A2 VDAC2
JOSD2 TSPO ATAD2 PRKRA PCNA MAP2K5 ZDHHC24 DYNLT2 MTSS2 AP4M1 C2orf42 TMED1 RHBDL1 TRAPPC11 MAP1LC3B RING1 ABCC4 RCC1 HELZ ZNF581 MCMBP TPD52L1 TMCC1 NFE2L2 ISYNA1
BAIAP2L1 TCTA CRLF1 RNF103 TBL3 TPCN2 FAM53A YBX1 PARP6 SLC3A2 ATXN2L USH1G SGSM3 SPATA1 FAHD2A TMEM17 RPL18A RAB11FIP1 MIDN ZNF554 LIPT2 HEXD TMCO1 CIB2 MACF1
FGF3 BCAT2 PUM2 TOP6BL DYRK4 APBB1 C7orf25 RHOA BET1L ODC1 DXO PPP1CC BPNT2 KIAA1328 TBX18 BORA MECP2 LYPLA1 IGSF9 UNKL C9orf85 MAN2C1 MPZL1 IFT25 ADAMTS3
CFLAR ZNF799 PPDPF ESR2 TMEM147 AZI2 CEP170B TLX3 CRELD1 TTF2 MED14 IFFO2 POLM MTFR1L FAABTP ABCB8 GPR20 PGAM1 TJP1 TOMM20 CCDC106 TRAPPC10 SRRM3 FSIP2 CXCL3
HSPA9 NGLY1 TMEM184B RASIP1 ZNF329 ARHGAP36 UBE2I GDPD5 PACS2 REV3L SLC75A1 KLC3 TAF6L PLLP PPARA SEPTIN2 ANKRD28 RASGEF1B MXI1 MAGIX PAIP1 CTTN NME2 WTAP HERC3
ADPRH ZNF800 TRPS1 KLF10 LSM2 IQGAP2 EGFL7 UBE2A RAP1GAP PAQR8 SLC4A7 CBX2 ECI1 ABCF1 PABPC4 ANKRD37 MINK1 ACTN1 TTC3 DYRK2 LRP5L NAXE TMEM41B LYPD5 ZNF584
ZDHHC21 B9D1 LRRC42 FADS1 UROS RHBDD3 POLR3H UBE2Q1 BICDL1 IDE PFKFB4 RCC1L TUSC3 TMEM170A TWF2 CDCA7L TBX1 TMEM179B DNAJC13 HJURP PUS1 DHODH EARS2 H4C1 CCT6A
C3orf80 ALKBH4 PTBP1 TMEM97 MRI1 SLC36A4 RCOR3 SMARCA4 BAP18 GLIS1 BCL9L MAP3K20 H3C1 MIF4GD SPRY1 PDLIM5 TMEM272 SLC25A37 PRDM2 CFAP418 PIM3 PEX10 PSTPIP2 LSM3 ZNF276
PNKP TTLL4 PKN1 NFKBIA CPSF1 KANSL3 KCNN1 CAST MACROD1 RNF170 CDKN1A JARID2 MYRF RNF19A KASH5 HMGA1 ANK1 MRM3 SDE2 INPP4A NR2C1 PPCDC CITED1 ZHX1-C8orf76 SMIM13
PDP1 KIFBP FBXO41 DNM1 MAN1A2 CCNL1 USP4 CHEK2 IL17D MSANTD4 TENT5A KXD1 RRAD CDHR2 RPL22 CLIC3 ZNF680 BTBD9 KCNE3 RABGEF1 RNFT1 RFX3 ERC1 GIT2 RUBCN
CKAP2L ARMH3 DCTD WHRN PPP6R1 PPP6R2 HOOK2 DNAJA1 HFE ZBTB7B HMMR CSK PPP1R3G ZNF571 ZNF627 GLUD1 BICD2 LTBP3 MKNK1 UBXN2B NLN MLLT6 DCTPP1 TMEM214 SAAL1
WBP4 KLHL17 RASGRP2 WDR62 PAOX ZNF497 ANKRD63 METTL26 CBFA2T2 TUBGCP5 PTAR1 ARL2-SNX15 PLEKHH3 COP1 LPCAT4 NPHS1 MFSD11 ZNF510 SLC9A8 RASSF1 TENT4A NEDD4 CTXN1 CPNE7 ICAM1
NUDT1 PALS1 CA13 MEIOB ADCK1 TBC1D1 NFKBID HGS SPEN SLC9A2 NFATC2 CNOT8 MADCAM1 HOOK3 CDKL3 PIGU MMP17 CPEB1 OLFM2 B4GALNT1 TRAPPC9 MLST8 TSPAN31 EEPD1 EPRS1
WRAP53 PI16 GNPDA2 BICRA TDRD7 ALG13 DUSP28 YWHAZ ELAPOR2 TLE3 LRRC45 BIRC2 CCND2 NCR3LG1 RAB1B CYB561D2 DGKQ LINGO1 AGL WDR87 SULT6B1 PURA APBA1 ZNF687 CYSRT1
PPP2R5A NPHP1 FSTL3 PPIB ZMYND19 FNIP2 HSPA4 ENTPD4 TARS3 SINHCAF CATSPERZ CAMLG ZNF280B CNDP2 NME4 PSMG1 C19orf12 IFT140 SUCLG1 RAB3D NR3C1 COL6A1 AP4E1 ADSS1 SLC25A15
TTL NR1H2 SLC39A10 CIMAP1D NAT14 AP3D1 C3orf85 CDH22 PLK1 NCOA1 MAN1A1 TXNDC11 THTPA SPTAN1 SAXO5 SMPD2 KCTD20 GIPR XPNPEP3 NELFB RBM15 PHETA1 RANBP9 TCF4 ZNF778
SMAD3 HILPDA SLC7A7 FITM2 SUPT3H MAZ CDC14B TUBGCP6 ALDH1A2 CHPT1 IST1 AXDND1 UBE2B ARPC5L CDV3 HAS3 DGKE MAP3K8 ANKRD12 CBX4 TRAPPC8 SERTAD2 PTPN12 YME1L1 POLI
ANTXR1 TRIM16L ANKRD33B PXYLP1 ZNF774 TRAPPC5 FAM219B STIM2 CRACR2A MAP4 TMEM181 TMSB10 RPL26 PIERCE1 CSRP1 CMTM3 VAMP2 ADAM15 PGAM5 RGMA DRAM1 CLK3 TJAP1 DALRD3 RESP18
HP1BP3 ADAMTS14 VEGFA SSBP1 F12 ABHD17B UBE2R2 FTCDNL1 TICAM1 UBE2D3 ANKS3 DDX19A STMN3 AEBP2 INSIG1 PCMTD1 BCORL1 MCM7 JADE1 ST3GAL4 GATAD2A PTGER3 BIVM GPHN ZMYM3
PDHA1 LASP1 GEMIN7 NR1D2 NR2F6 RGL1 MEF2A PHF24 IGF2BP2 DIPK1B CMBL PRMT2IP ZBTB35 SDHB EXO1 TGFB1 TNRC6C CEP131 PRC1 UBALD1 VWA1 PSEN2 HES4 FBXL16 MIPOL1
PDXDC1 LRFN4 MTDH MICOS13 GTF3C6 CAPN12 COMTD1 SLC25A28 PTP4A2 EML6 ING5 RBFA NKTR DCUN1D2 SHTN1 IL10RA ZNF320 RTBDN TMED7 SLC39A6 SHARPIN UBE2G2 MDC1 APEH AKAP17A
ATPSCKMT ACTN3 RAC3 SHQ1 PAXIP1 KIF21B ASXL1 ZNF57 CADM4 NFIB LMBR1 PITPNM1 KDSR BMI1 FLOT1 MAT2A YARS1 SLC27A1 SLC25A40 MZT1 CHD1L FGFR3 FBXL19 MINDY4 PRDX2
FKBP1A RNF213 IL12B AHCY PABIR2 TELO2 ECHDC2 NXPH1 ACVR2B GNPDA1 MAPK12 RPP25 FBXO34 BNIP3L ZNF436 SLC29A2 KDM5B EPB41L2 TEX264 TPRA1 JUNB UBFD1 GRSF1 ZNF467 ATAD3A
BTBD1 USP36 FBXL20 MACO1 MATCAP2 GUK1 SLC25A29 RAP1B SLC25A24 RPP38 SLC39A14 PGD ENO3 RECQL4 WNK1 RTKN ASAH1 CHERP ANP32A UMAD1 CCDC97 PCNT ITGB3 ZNF546 SAMD10
WDR37 CAPN1 ACADVL TEAD1 TACR1 SLC35A4 ZNF641 PNPLA2 MED26 PFN4 RPS2 RPS19 HMGN1 COTL1 CHSY1 ANXA5 SMDT1 AGPAT3 MFSD1 PALD1 RUNX1 EZH2 RMP64 DBF4 CDK6
KCNQ4 FAM124A ANKRD31 C1QL4 PHF10 SDC3 RALGDS PLA2G12A ATAD3B P2RX4 C11orf21 PKMYT1 MORC1 CUEDC1 RADIL SFXN4 FAM120B SREK1 DIRAS1 CSPG5 SNRPA1 G3BP1 ACSF3 RIOX1 ZNF821
ZFHX2 RPL36 PSMB10 OTUD4 BAZ2A USP2 SELENOM SPNS2 MRS2 NADK RRP12 C22orf23 STK17B GRK6 CBX3 ZEB1 SEPTIN11 SPTBN4 SFT2D1 CRLF3 LCN12 CIRBP VSIR DCLRE1B DDAH2
PLEKHF2 TBCD TNK2 NIPBL ACAP3 MAP2K1 SMG7 FMO5 AP4B1 FBXL14 SLC25A22 EPN1 BHLHA15 SLC35B2 ALG11 TBC1D25 MROH8 NRROS CTDP1 BCAP29 MROH6 GDPGP1 HIC1 SLC25A42 TRAP1
ELOVL2 AHI1 DNMT3B OSBPL5 TXNRD2 SRD5A3 CACUL1 RPLP2 AKAP1 CUL9 NADK2 ZNF3 FNTA ZCWPW1 PYCR3 HTATSF1 C19orf73 SPHK1 SLX9 EWSR1 AQP6 KDELR2 HSCB AFAP1 MRPL4
VOPP1 ABHD1 TPST2 PIEZO1 ISCA1 SETD9 AGBL5 NOXO1 MRPS27 KBTBD2 TAOK3 NOL3 RNF217 DOC2A AHCTF1 NAB1 RAPGEF1 ARHGAP45 ATP5F1D PIGX SAMD11 ELP2 RPL23A N4BP2 PLD6
RFX4 SMAD2 COL6A2 DNAAF8 MYC FOSL2 NR2C2AP DPCD FKBP10 CNOT6L AJUBA POLR1D OTULIN TRMT5 CDC37 DLG5 GJC1 THAP7 IRF7 ATP5PF VPS9D1 VWDE RPUSD1 ITGB4 NFIX
CORO6 PRKCG NFKB2 ZBTB1 COX18 FBXO6 POLR2D SMYD2 UBE2E1 NEK3 HNRNPF PHTF2 DNLZ SPATA2L EEF2K NT5M EPHX1 TRMT2A CDC42BPA RANBP1 SLC27A4 ETV3 MSH2 MORF4L2 C2CD5
KCTD3 RGL2 UBE2D1 KATNBL1 LIMS1 TMEM145 TNRC6B GAB2 PLCG1 SLC22A4 USP34 VMA22 NDUFAF4 ATL2 MPC1 SLC33A2 NSMAF MTHFD1 PIGA VAV2 PXK INTS1 IVNS1ABP FOXK2 TIFA
LAMA5 PABPC1 RRM2B MRPL3 UPF3A DOT1L LYL1 KIF22 APBB3 DIPK2A ZNF316 NUP188 ATP6V0A1 PLCH2 PRKACB DDX18 RMC1 ASB6 SSBP2 ACP6 PIK3R1 SH3GL3 FRG1 NR4A2 LRRC59
PPP1R26 FTSJ1 MT3 BPHL DMTF1 BTG2 RPS24 RHEB SLBP AKT3 MAF1 PSRC1 OPLAH GNB1L FANCC GFUS IMMP2L HTATIP2 SCAP CAMSAP1 SERPINB6 ARPC5 DSCR4 LRRC24 SLC19A1
ZNF783 SRSF1 GNB4 CRACD KIAA1191 SH2D6 STON2 SLC43A2 TRIT1 NDUFC2 RAB40B TXLNA RASL11B ECI2 SFXN1 C14orf39 ZBTB14 PHRF1 MASTL ARL2 MTF1 ING3 KIF13A MEF2D MTG1
CDC42SE1 RBFOX1 CIC IQCN CD99 SLC2A4RG CRAMP1 UVSSA ZFP69 UTP25 FKBP7 STOM LANCL3 FAM228B PMM1 SYPL1 PHLDA2 STAG1 VGLL4 THAP1 ZDHHC14 IFRD1 ADHFE1 DLG4 ZNF239
ASH2L AHNAK RTN4R SDHA RAI1 RNF157 KLHL21 NMD3 SAR1A NAMPT ZDHHC2 FOXO3 ARID2 ACTR10 FCHSD2 DHRS7 OXSM CDCA8 EFHC1 U2SURP PSD ZNF449 THAP8 PIAS4 HERPUD2
CD164 TSGA10 SPIRE1 EFHD1 ADCY3 USP39 DLL3 CTU1 FAM117B ZC3H15 CDK5RAP3 GALNT11 DUSP22 AUP1 OAF RAB31 GATA5 HDHD5 NIBAN3 WDR27 RAP2A DCAF1 KIF21A REEP5 PANK2
LRP12 APPBP2 SNX3 DSCC1 SEMA7A KIF18B TUT4 ZNF28 TIMM22 CSNK1G1 E2F5 FAM168A RNF145 YIPF7 FANK1 LCP1 TMEM63B CNBP ZNF75D URGCP ATF4 SMCHD1 NME6 TARS1 ATP2A2
WASF3 TRMU PLCXD1 SERGEF SMG9 ASIC4 SEC63 FBXO42 SRRM2 ITGB1BP1 NOM1 PARD6G LRRC23 TSLIG3A HAGHL FAM107B SZRD1 BCL7C G6PD RNPS1 ZFAT AGBL3 GMEB2 KBTBD11 TMBIM6
ZMIZ2 LOC102724159 MAPK6 ZNF367 SDK1 RAP1GDS1 ZBTB10
